Gene set: MFE319_ENDOMETRIUM
Species: Homo sapiens
Database: Harmonizome dataset CCLE Cell Line Proteomics
Description: Uterine Adenosquamous Carcinoma cell line (Cancer Cell Line Encyclopedia)
Link: https://depmap.org/portal/cell_line/MFE319_ENDOMETRIUM
Set type: cell line
Association: gene-cell line associations by differential expression of genes across cell lines
Measurement: protein expression by mass spectrometry

Genes (355):
FAM3C, TRAPPC11, SKIC2, BPNT2, NSUN6, PROCR, ZWILCH, ADIRF, SLC39A10, SEPTIN4, MYO1C, TIMP2, EIF1AX, SLC25A40, GATA2, HDHD2, HSPA6, MAP7D1, OTUB1, LRRC14, CDC27, LZTS2, MFSD12, VTN, DNAJB9,
RPP25, PHACTR4, ZDHHC13, RNF139, ZNF608, OBI1, HBD, JOSD1, CAMK1D, HARS2, XRCC5, WWC2, TSPO, YRDC, PHF23, TAMM41, GGA1, MMS19, APBB1, HSD17B7, TP63, ACIN1, CCT3, ENO1, CDH11,
PSMB8, TMEM97, VAMP5, CRABP2, UTRN, DCUN1D1, SEC23A, ACAP1, PLPBP, SCAPER, NUCLEOLIN, KRT8, ACAD11, H2AX, MRPS27, TAPT1, PIGT, GSE1, PARP14, SENP6, TIPIN, RBM34, ABRAXAS1, MAN1B1, PWWP2A,
TMEM87B, TPM2, PRMT2IP, PMM2, ILRUN, MARF1, RBM5, TRIM28, PARS2, HIRIP3, LOX, RBM26, CRMP1, SDCBP, ATP5PB, MAP1A, TSC1, RRM1, EPS8L1, RPS23, SDF4, SLC25A6, DNMT1, RAB3GAP2, PUM2,
CASKIN2, MYL4, POLG, CD14, NDC80, GSK3A, HNRNPAB, MAPKAP1, MTSS2, FRMD6, COX7A2, HECTD3, CSTF3, PDLIM3, THG1L, FXR1, WASHC5, FADS3, TMA7, ZEB1, CA1, KPNB1, RWDD2B, NCKIPSD, DNAJC2,
HSCB, HNRNPA1, CALD1, PPP2R5E, C19orf53, RNF130, POC1B-GALNT4, EPN1, MTCL1, PSMC2, SNAPIN, SPNS1, PDIA3, DGLUCY, EGLN1, GNG12, RPL7L1, IFIT5, TICRR, FBXO21, VPS33B, RPS24, TAB3, SNX17, SGO2,
ARID4A, NDEL1, VPS16, SUN2, CPPED1, CDA, ENSA, ATG101, TACC2, RAP1GAP, PROS1, ZNF503, STRN, SCLT1, PABIR1, PRRC2B, GSDMD, SPDL1, ABR, BACE2, UBLCP1, ABCD1, PORCN, MYL6, EIF4G2,
ARID5B, DPM3, PPP1R10, MTR, PCNX3, SUMO1, SFPQ, ERCC5, BCAS1, ZER1, MACF1, VTI1A, STEAP4, CST6, UBE2L3, SLC12A6, MCM3, FAM111B, PTK7, TSLIG3A, RCOR2, LSM10, SPAG9, MARK3, GOLPH3,
NR3C2, LPCAT1, SBF2, YWHAE, RCCD1, SUZ12, SLC8A1, EPHB4, NDUFAF5, ARPC4, SLC1A4, AHSG, ARL8B, NEBL, HS1BP3, MAGED1, LCLAT1, PSPC1, DNAJC14, POLR3D, APLP2, CCZ1, MTMR1, SRGAP3, MKI67,
AGR2, RASSF8, IKBKG, CCT5, SLC27A1, EEFSEC, RPL28, HJURP, CLPTM1, RPL34, OGDH, MAT1A, PAICS, TRIP11, FKBP3, FBXO4, SF3B4, DPY19L4, SQLE, SPRY2, SRPK2, SLC35B2, ZNF655, GALNT3, ZHX1,
LAMC1, MSH6, CDKN2A, PTGR2, SPECC1L, NOL9, STX18, XRN1, MTDH, RPS9, FDXR, SLC9A1, DHRS7, MRTFB, IKZF3, NEIL2, TRMT1, SMG6, KLF12, TAOK3, CUX1, ACAA2, TRIM4, AP3M1, PDCD10,
TIMM10B, MAP2, STAMBP, ECI1, PRMT5, KEAP1, CEP63, PDE6D, RREB1, TRAF2, ZNF106, HECTD1, RPS10P5, OCRL, HNF1A, PSMB2, SMARCB1, PDE4DIP, ZFX, METTL15, IGF1R, NUP43, ARID4B, TBC1D10B, ITGBL1,
NCOA6, WDFY1, PYCR3, CAPRIN1, COX7B, CREB5, ZC3H7B, HNRNPK, MAGEC1, UCHL5, PIGR, POGK, ANAPC1, BGN, NOL6, MRPL9, PRMT9, NLN, CUEDC1, PPP1R9A, PRR12, EIF2B1, AGO4, RNPS1, SIRT2,
CCDC82, DDOST, KMT2B, PSMC6, NRG1, HLA-B, PTPRA, MKLN1, TM7SF3, BID, PMF1-BGLAP, PLXNA2, MIA2, PDCD6IP, SERPINB9, STC1, MAGED2, HYCC1, TRAPPC8, TRMU, INTS2, AP4E1, MYO9B, DYSF, CROCC,
SEC63, LMAN1, EIF2AK2, TSR1, RPS3A
